Disease: complex cortical dysplasia with other brain malformations 7
Species: Homo sapiens
Database: GenCC gene-disease validity submissions
Identifier: MONDO:0012399

Genes (1):
- TUBB2B (tubulin beta 2B class IIb): strong (autosomal dominant, Labcorp Genetics (formerly Invitae)) PMID:19465910 PMID:22333901; supportive (autosomal dominant, Orphanet) PMID:19465910; definitive (autosomal dominant, G2P) PMID:19465910 PMID:22333901; strong (autosomal dominant, PanelApp Australia) PMID:19465910 PMID:22333901
